Organism: Mus musculus
Source: Enrichr library MGI Mammalian Phenotype Level 4 2024
Set type: genes associated with a phenotype
Resource: http://www.informatics.jax.org/

Genes (43):
Ago4, Agtpbp1, Alk, Arsa, Bmp8a, Bmp8b, Brwd1, Bscl2, Cd59a, Cdc20, Chd5, Chtf18, Clcn2, Cnot7, Cst3, Cyp19a1, DAZ1, Dhh, Dmrtc2, Dpy19l2, Fshr, Gba2, Gpat2, Hoatz, Hsd17b4,
Insl6, Kcnj6, Kit, M1ap, Nanos2, Nfe2l2, Piwil1, Psme4, Ranbp9, Rnf168, Smpd1, Tdrd12, Tdrd9, Topaz1, Trim37, Tssk3, Usp1, Usp2

Gene set: Abnormal Male Germ Cell Morphology MP:0006362
